Organism: Macaca mulatta
Source: Gene Ontology annotations
Aspect: cellular component
Evidence codes: IBA biological aspect of ancestor; IEA electronic annotation

Genes annotated directly (2):
- DPM1 (dolichyl-phosphate mannosyltransferase subunit 1, catalytic): part of, IEA
- DPM2 (dolichyl-phosphate mannosyltransferase subunit 2, regulatory): part of, IBA

GO term: dolichol-phosphate-mannose synthase complex
A protein complex that possesses dolichyl-phosphate beta-D-mannosyltransferase activity; contains a catalytic subunit, a regulatory subunit, and a third subunit that stabilizes the complex. In human and several other metazoa, the subunits are named DPM1, DPM2 and DPM3, respectively.
Identifier: GO:0033185
Synonyms: dolichyl-phosphate beta-D-mannosyltransferase complex; DPM synthase complex
Parent terms: is a mannosyltransferase complex
